Organism: Homo sapiens
Source: MSigDB 2026.2.Hs, Human Phenotype Ontology

Members (91):
- ACTB (actin beta)
- ALPK3 (alpha kinase 3)
- ARX (aristaless related homeobox)
- ASXL1 (ASXL transcriptional regulator 1)
- ATN1 (atrophin 1)
- ATP6V1E1 (ATPase H+ transporting V1 subunit E1)
- ATXN7L3 (ataxin 7 like 3)
- BLTP1 (bridge-like lipid transfer protein family member 1)
- BORCS8 (BLOC-1 related complex subunit 8)
- BPTF (bromodomain PHD finger transcription factor)
- CCDC22 (CCC complex scaffolding subunit CCDC22)
- CCDC47 (coiled-coil domain containing 47)
- CDC42 (cell division cycle 42)
- CHST11 (carbohydrate sulfotransferase 11)
- CPLX1 (complexin 1)
- CREBBP (CREB binding lysine acetyltransferase)
- CTU2 (cytosolic thiouridylase subunit 2)
- DDX6 (DEAD-box helicase 6)
- DHCR7 (7-dehydrocholesterol reductase)
- DLK1 (delta like non-canonical Notch ligand 1)
- DOT1L (DOT1 like histone lysine methyltransferase)
- EBP (EBP cholestenol delta-isomerase)
- EP300 (EP300 lysine acetyltransferase)
- ERI1 (exoribonuclease 1)
- EXT2 (exostosin glycosyltransferase 2)
- EZH2 (enhancer of zeste 2 polycomb repressive complex 2 subunit)
- FEM1B (fem-1 homolog B)
- FGFR2 (fibroblast growth factor receptor 2)
- GDF6 (growth differentiation factor 6)
- GJA5 (gap junction protein alpha 5)
- GJA8 (gap junction protein alpha 8)
- GLI3 (GLI family zinc finger 3)
- GNPNAT1 (glucosamine-phosphate N-acetyltransferase 1)
- GTF3C3 (general transcription factor IIIC subunit 3)
- HNRNPK (heterogeneous nuclear ribonucleoprotein K)
- HUWE1 (HECT, UBA and WWE domain containing E3 ubiquitin protein ligase 1)
- IFT140 (intraflagellar transport 140)
- INTS1 (integrator complex subunit 1)
- INTS8 (integrator complex subunit 8)
- KAT8 (lysine acetyltransferase 8)
- MAPK1 (mitogen-activated protein kinase 1)
- MED12 (mediator complex subunit 12)
- MED16 (mediator complex subunit 16)
- MED25 (mediator complex subunit 25)
- MEG3 (maternally expressed 3)
- MYH3 (myosin heavy chain 3)
- MYOD1 (myogenic differentiation 1)
- NEK9 (NIMA related kinase 9)
- OTUD6B (OTU deubiquitinase 6B)
- PAN2 (poly(A) specific ribonuclease subunit PAN2)
- PCGF2 (polycomb group ring finger 2)
- PDZD8 (PDZ domain containing 8)
- PIEZO2 (piezo type mechanosensitive ion channel component 2)
- PPP1R21 (protein phosphatase 1 regulatory subunit 21)
- PTBP1 (polypyrimidine tract binding protein 1)
- PUF60 (poly(U) binding splicing factor 60)
- RAB11B (RAB11B, member RAS oncogene family)
- RAB3GAP1 (RAB3 GTPase activating protein catalytic subunit 1)
- RAB3GAP2 (RAB3 GTPase activating non-catalytic protein subunit 2)
- RNU5B-1 (RNA, U5B small nuclear 1)
- RSPRY1 (ring finger and SPRY domain containing 1)
- RTL1 (retrotransposon Gag like 1)
- SETBP1 (SET binding protein 1)
- SF3B4 (splicing factor 3b subunit 4)
- SIN3A (SIN3 transcription regulator family member A)
- SLC35C1 (solute carrier family 35 member C1)
- SLC6A1 (solute carrier family 6 member 1)
- SLC6A11 (solute carrier family 6 member 11)
- SLC6A9 (solute carrier family 6 member 9)
- SMAD4 (SMAD family member 4)
- SNRPN (small nuclear ribonucleoprotein polypeptide N)
- SOD1 (superoxide dismutase 1)
- SOX5 (SRY-box transcription factor 5)
- TBCK (TBC1 domain containing kinase)
- TCF4 (transcription factor 4)
- TELO2 (telomere maintenance 2)
- THOC6 (THO complex subunit 6)
- TMCO1 (transmembrane and coiled-coil domains 1)
- TMEM260 (transmembrane protein 260)
- TMEM94 (transmembrane protein 94)
- TOP2B (DNA topoisomerase II beta)
- TPM2 (tropomyosin 2)
- TRAF7 (TNF receptor associated factor 7)
- UBE2A (ubiquitin conjugating enzyme E2 A)
- UGGT1 (UDP-glucose glycoprotein glucosyltransferase 1)
- USP9X (ubiquitin specific peptidase 9 X-linked)
- WIPI2 (WD repeat domain, phosphoinositide interacting 2)
- WSB2 (WD repeat and SOCS box containing 2)
- XYLT2 (xylosyltransferase 2)
- ZFX (zinc finger protein X-linked)
- ZNF407 (zinc finger protein 407)

Gene set: HP_OVERLAPPING_TOE
Overlapping toe. Describes a foot digit resting on the dorsal surface of an adjacent digit when the foot is at rest. Initially clawing may be dynamic and only noticeable on walking. Over time the plantar plate tears, subluxation occurs at the metatarsophalangeal joint (MTPJ), and the deformity becomes permanent. [https://orcid.org/0000-0002-0736-9199, PMID:19125433]
Exact source: HP:0001845
